Organism: Sus scrofa
Source: Gene Ontology annotations
Aspect: biological process
Evidence codes: IEA electronic annotation

Genes annotated directly: involved in, IEA (13):
AARS2, BANF1, PRKDC, USP18, ZDHHC18, SPSB3, ENPP3, SMPDL3A, LYPLAL1, TREX1, PPP6C, PARP1, PELI2

GO term: negative regulation of cGAS/STING signaling pathway
Any process that stops, prevents or reduces the frequency, rate or extent of cGAS/STING signaling pathway.
Identifier: GO:0160049
Parent terms: is a negative regulation of cytoplasmic pattern recognition receptor signaling pathway
Regulates: negatively regulates cGAS/STING signaling pathway
